Organism: Homo sapiens
Source: Enrichr library Rummagene transcription factors
Set type: gene sets mined from supplementary tables of open-access papers
Resource: https://rummagene.com/

Genes (99):
- ACP3 (acid phosphatase 3)
- ACTR2 (actin related protein 2)
- ADAM10 (ADAM metallopeptidase domain 10)
- AGTPBP1 (ATP/GTP binding carboxypeptidase 1)
- ANO10 (anoctamin 10)
- AP3S1 (adaptor related protein complex 3 subunit sigma 1)
- ARNT (aryl hydrocarbon receptor nuclear translocator)
- ASAH1 (N-acylsphingosine amidohydrolase 1)
- ATP11A (ATPase phospholipid transporting 11A)
- BNIP2 (BCL2 interacting protein 2)
- BST1 (bone marrow stromal cell antigen 1)
- CCNY (cyclin Y)
- CD55 (CD55 molecule (Cromer blood group))
- CDC42 (cell division cycle 42)
- CDC42EP3 (CDC42 effector protein 3)
- CHP1 (calcineurin like EF-hand protein 1)
- CKAP4 (cytoskeleton associated protein 4)
- CSGALNACT2 (chondroitin sulfate N-acetylgalactosaminyltransferase 2)
- CTSC (cathepsin C)
- CXCL16 (C-X-C motif chemokine ligand 16)
- DRAM1 (DNA damage regulated autophagy modulator 1)
- DSE (dermatan sulfate epimerase)
- ETS2 (ETS proto-oncogene 2, transcription factor)
- FAM151B (family with sequence similarity 151 member B)
- FGD4 (FYVE, RhoGEF and PH domain containing 4)
- FGR (FGR proto-oncogene, Src family tyrosine kinase)
- FKBP15 (FKBP prolyl isomerase family member 15)
- FKBP1A (FKBP prolyl isomerase 1A)
- FKBP1C (FKBP prolyl isomerase family member 1C)
- FLII (FLII actin remodeling protein)
- GAS7 (growth arrest specific 7)
- GBE1 (1,4-alpha-glucan branching enzyme 1)
- GNS (glucosamine (N-acetyl)-6-sulfatase)
- GSR (glutathione-disulfide reductase)
- HDAC4 (histone deacetylase 4)
- IRAK3 (interleukin 1 receptor associated kinase 3)
- ITGAM (integrin subunit alpha M)
- ITGB2 (integrin subunit beta 2)
- JKAMP (JNK1/MAPK8 associated membrane protein)
- KLHL8 (kelch like family member 8)
- LACTB (lactamase beta)
- LILRA1 (leukocyte immunoglobulin like receptor A1)
- LILRA2 (leukocyte immunoglobulin like receptor A2)
- LILRA3 (leukocyte immunoglobulin like receptor A3)
- LILRA4 (leukocyte immunoglobulin like receptor A4)
- LILRA6 (leukocyte immunoglobulin like receptor A6)
- LILRB1 (leukocyte immunoglobulin like receptor B1)
- LILRB2 (leukocyte immunoglobulin like receptor B2)
- LILRB5 (leukocyte immunoglobulin like receptor B5)
- LRRFIP2 (LRR binding FLII interacting protein 2)
- MACROH2A1 (macroH2A.1 histone)
- MAML3 (mastermind like transcriptional coactivator 3)
- MAP3K3 (mitogen-activated protein kinase kinase kinase 3)
- MCTP1 (multiple C2 and transmembrane domain containing 1)
- METTL9 (methyltransferase 9, His-X-His N1(pi)-histidine)
- MICU1 (mitochondrial calcium uptake 1)
- MTF1 (metal regulatory transcription factor 1)
- NCSTN (nicastrin)
- NPTN (neuroplastin)
- NUDT16 (nudix hydrolase 16)
- OAT (ornithine aminotransferase)
- PAPSS1 (3'-phosphoadenosine 5'-phosphosulfate synthase 1)
- PGK1 (phosphoglycerate kinase 1)
- PGM2 (phosphoglucomutase 2)
- PLD1 (phospholipase D1)
- PPT1 (palmitoyl-protein thioesterase 1)
- PRKACA (protein kinase cAMP-activated catalytic subunit alpha)
- RAB10 (RAB10, member RAS oncogene family)
- RAB1A (RAB1A, member RAS oncogene family)
- RAB31 (RAB31, member RAS oncogene family)
- RAD23B (RAD23 nucleotide excision repair protein B)
- RHOA (ras homolog family member A)
- RNF144B (ring finger protein 144B)
- RTN4 (reticulon 4)
- SFXN5 (sideroflexin 5)
- SIRPA (signal regulatory protein alpha)
- SIRPD (signal regulatory protein delta)
- SLC11A1 (solute carrier family 11 member 1)
- SLC31A2 (solute carrier family 31 member 2)
- SLC36A1 (solute carrier family 36 member 1)
- SLC49A4 (solute carrier family 49 member 4)
- SLC8A1 (solute carrier family 8 member A1)
- SLC9D1 (solute carrier family 9 member D1)
- SPPL2A (signal peptide peptidase like 2A)
- SPTLC1 (serine palmitoyltransferase long chain base subunit 1)
- SRF (serum response factor)
- TIMP2 (TIMP metallopeptidase inhibitor 2)
- TKT (transketolase)
- TMEM165 (transmembrane protein 165)
- TPM3 (tropomyosin 3)
- TRIM8 (tripartite motif containing 8)
- TUBGCP3 (tubulin gamma complex component 3)
- UBE2J1 (ubiquitin conjugating enzyme E2 J1)
- VAMP3 (vesicle associated membrane protein 3)
- XRCC4 (X-ray repair cross complementing 4)
- XRN2 (5'-3' exoribonuclease 2)
- ZDHHC3 (zDHHC palmitoyltransferase 3)
- ZNF106 (zinc finger protein 106)
- ZNF185 (zinc finger protein 185 with LIM domain)

Gene list: PMC4196925-pone.0109760.s005.xlsx-Supp Table 1 Genes In Immune mo-ETS2 Mod ETS2
Study: PMC4196925
